# MP_INCREASED_INTERLEUKIN_2_SECRETION

Organism: Mus musculus
Source: MSigDB 2026.2.Mm, Mammalian Phenotype Ontology

increase in the production or release of a soluble substance elaborated by antigen- or mitogen-stimulated T-cells which induces DNA synthesis in naive lymphocytes

Members (46):
Adamts14, Arl4d, B3gnt6, Cblb, Cd274, Ctla4, Dgka, Dmd, Dtx1, Dusp22, Gnai2, Gpr34, Hsh2d, Ifng, Il15ra, Il20rb, Itgax, Klrc1, Laptm5, Lgals1, Mbp, Mefv, Mog, Ndfip1, Nfatc1,
Nfkb2, Pdcd1lg2, Pparg, Ppia, Prdm11, Ptpn22, Rgcc, Rnf128, Sesn1, Sit1, Socs3, Stat6, Stk17b, Stk4, Tax1bp1, Tnf, Tnfaip8l2, Tnfrsf18, Tnfrsf21, Tnfsf10, Vipr2

Exact source: MP:0008687
